Organism: Homo sapiens
Source: MSigDB 2026.2.Hs, GO cellular component

Members (188):
ABCC8, ADAM11, ADAM23, ADCY8, ADGRL1, ADORA1, ADORA2A, ADORA3, ADRA2A, ANO1, AP2B1, AP2M1, ATP2B1, ATP2B2, ATP2B3, ATP2B4, C1QA, C1QB, C1QC, CACNA1A, CACNA1D, CACNA2D1, CACNA2D3, CADM1, CADM3,
CADPS2, CASK, CASR, CDH10, CHRFAM7A, CHRM1, CHRNA3, CHRNA4, CHRNA5, CHRNA6, CHRNA7, CHRNB2, CHRNB4, CLTA, CLTB, CLTC, CNR1, CNTN1, CNTN5, CNTN6, CNTNAP2, CNTNAP4, CPLX3, CTNNA2, CTNNB1,
DENND1A, DNAJC6, DRD1, DRD2, EFNB1, EFNB2, EFNB3, EPHA4, EPHB2, ERBB2, ERBB4, ERC1, ERC2, FBXO45, FLRT2, FLRT3, FMR1, FZD3, GABBR1, GABRA5, GABRB1, GABRR1, GAD2, GLRA3, GNAO1,
GNB5, GPER1, GPM6A, GPR151, GPR158, GRIA1, GRIK1, GRIK2, GRIK3, GRIK4, GRIK5, GRIN1, GRIN2A, GRIN2D, GRIN3B, GRIPAP1, GRM2, GRM3, GRM7, HCN1, HTR1B, HTR2A, IGSF21, IGSF8, IL31RA,
ITGA3, KCNA1, KCNA2, KCNC1, KCNC2, KCNC3, KCNC4, KCNH1, KCNJ3, KCNJ8, KCNJ9, KCTD12, KCTD16, KCTD8, LPAR1, LPAR2, LRFN3, LRRC4B, MPP4, NAPA, NAPEPLD, NCSTN, NECTIN1, NLGN2, NPTN,
NRXN1, NRXN2, NRXN3, NTM, NTNG1, NTNG2, OPRD1, OPRK1, OTOF, P2RX1, P2RY1, PCDH17, PCDH8, PDE2A, PI4K2A, PICALM, PICK1, PPFIA2, PRRT2, PSEN1, PSEN2, PSENEN, PTPRS, RAB3GAP2, RAC1,
RGS7, RGS7BP, RGS9, RIMS1, RIMS2, RIMS3, SCN10A, SCRIB, SLC1A2, SLC1A6, SLC4A8, SLC5A7, SLC6A11, SLC6A2, SLC6A3, SLC6A4, SLC6A9, SNAP25, SNAP91, SNCAIP, STX11, STX19, STX1A, STX1B, STX2,
SYAP1, SYP, SYT1, SYT11, SYT7, TENM2, UNC13A, UNC13B, UNC13C, VAMP1, VAMP2, ZDHHC17, ZNRF2

Set: GOCC_PRESYNAPTIC_MEMBRANE
presynaptic membrane
Exact source: GO:0042734
